GOBP_NUCLEOSIDE_MONOPHOSPHATE_METABOLIC_PROCESS
Homo sapiens, MSigDB 2026.2.Hs, GO biological process

nucleoside monophosphate metabolic process

Exact source: GO:0009123

Members (75):
ADA ADK ADSL ADSS1 ADSS2 AK1 AK2 AK3 AK4 AMPD1 AMPD2 AMPD3 APRT ATIC CAD CARD11 CASK CDA CMPK1 DCK DCTD DGUOK DHODH DLG1 DLG2
DNPH1 DPYD DPYS DUT GART GDA GMPR2 GMPS GUK1 HDDC2 HPRT1 IMPDH1 IMPDH2 LINC03106 MAGI3 MPP1 NT5C NT5C1A NT5C1B NT5C2 NT5C3A NT5DC4 NT5E NT5M NUDT2
PAICS PFAS PNP PPAT PRPS1 PRPS1L1 PRPS2 RFK RRM1 RRM2 SHMT1 TJP2 TK1 TK2 TYMP TYMS UCK1 UCK2 UCKL1 UMPS UPB1 UPP1 UPP2 UPRT XDH
